Organism: Gallus gallus
Source: Gene Ontology annotations
Aspect: biological process
Evidence codes: IBA biological aspect of ancestor

Genes annotated directly (1):
- BLOC1S4 (biogenesis of lysosomal organelles complex 1 subunit 4): involved in, IBA

GO term: eye pigment granule organization
A process that is carried out at the cellular level which results in the assembly, arrangement of constituent parts, or disassembly of intracellular pigment storage granules in the eye.
Identifier: GO:0008057
Synonyms: eye pigment granule organisation
Parent terms: is a pigment granule organization
